Organism: Homo sapiens
Source: Enrichr library MAGMA Drugs and Diseases
Set type: genes mapped to variants associated with a trait
Resource: https://github.com/nybell/drugsets/tree/main/DATA/GENESETS

Genes (9):
- ACE (angiotensin I converting enzyme)
- AGTR1 (angiotensin II receptor type 1)
- CYP11B2 (cytochrome P450 family 11 subfamily B member 2)
- DOT1L (DOT1 like histone lysine methyltransferase)
- GPR83 (G protein-coupled receptor 83)
- KCNK3 (potassium two pore domain channel subfamily K member 3)
- PLEKHJ1 (pleckstrin homology domain containing J1)
- SH2B3 (SH2B adaptor protein 3)
- SULT1C3 (sulfotransferase family 1C member 3)

Gene set: ATC Code C09C
